GO term: regulation of translation at presynapse, modulating synaptic transmission
Species: Mus musculus
Database: Gene Ontology annotations
Description: Any process that modulates synaptic transmission by regulating translation occurring at the presynapse.
Identifier: GO:0099577
Parent terms: is a presynaptic modulation of chemical synaptic transmission; is a regulation of translation at synapse, modulating synaptic transmission; is a regulation of translation at presynapse
Aspect: biological process
Evidence codes: IBA biological aspect of ancestor; ISO sequence orthology

Genes annotated directly (3):
- Fmr1 (fragile X messenger ribonucleoprotein 1): involved in, IBA; ISO
- Fxr1 (FMR1 autosomal homolog 1): involved in, IBA
- Fxr2 (FMR1 autosomal homolog 2): involved in, IBA
